DUSP14 (Homo sapiens): relations recorded in curated interaction databases

DUSP14 interacts with A2M (BioGRID) [PMID 28675297]; AATK (IntAct/BioGRID) [PMID 28065597]; ACAD8 (IntAct/BioGRID) [PMID 28514442, 33961781]; ACOX1 (IntAct/BioGRID) [PMID 28514442, 33961781]; ANKH (BioGRID) [PMID 33961781]; ANXA9 (BioGRID) [PMID 33961781]; AP3B1 (IntAct/BioGRID) [PMID 27880917]; APEX1 (BioGRID) [PMID 28986522]; ATG7 (BioGRID) [PMID 33961781]; B3GALNT1 (IntAct/BioGRID) [PMID 26186194, 28514442, 33961781]; BHLHE23 (BioGRID) [PMID 33961781]; BMI1 (BioGRID) [PMID 24457600]; CALHM4 (BioGRID) [PMID 33961781]; CAPZA2 (BioGRID) [PMID 33961781]; CBR4 (BioGRID) [PMID 33961781]; CBY2 (IntAct/BioGRID) [PMID 25416956]; CCAR2 (BioGRID) [PMID 28675297]; CCDC51 (IntAct/BioGRID) [PMID 26186194, 28514442, 33961781]; CCR1 (BioGRID) [PMID 33961781]; CD28 (BioGRID/HPRD) [PMID 11123293]; CDCA5 (HPRD) [PMID 17349791]; CFAP210 (IntAct/BioGRID) [PMID 28514442, 33961781]; COASY (IntAct/BioGRID) [PMID 26186194, 28514442]; CPLX3 (IntAct/BioGRID) [PMID 28514442, 33961781]; CSGALNACT1 (BioGRID) [PMID 33961781].
DUSP14 interacts with CXorf66 (BioGRID) [PMID 33961781]; DLGAP3 (BioGRID) [PMID 28675297]; DRD3 (BioGRID) [PMID 33961781]; DSG4 (BioGRID) [PMID 33961781]; DTNBP1 (BioGRID) [PMID 33961781]; DUSP3 (BioGRID) [PMID 28675297]; DYM (BioGRID) [PMID 33961781]; EDF1 (BioGRID) [PMID 33961781]; EGFR (BioGRID) [PMID 28065597]; EPDR1 (BioGRID) [PMID 33961781]; EPHA1 (IntAct/BioGRID) [PMID 28065597]; EPHA2 (IntAct/BioGRID) [PMID 28065597]; ERAL1 (BioGRID) [PMID 28675297]; ERBB2 (IntAct/BioGRID) [PMID 28065597]; ERBB3 (IntAct/BioGRID) [PMID 28065597]; ERBB4 (IntAct/BioGRID) [PMID 28065597]; ESR2 (BioGRID) [PMID 29509190]; FAM120A (BioGRID) [PMID 28675297]; FAM136A (IntAct/BioGRID) [PMID 28514442, 33961781]; FBXL4 (IntAct/BioGRID) [PMID 28514442, 33961781]; FBXO3 (BioGRID) [PMID 33961781]; FGFR2 (IntAct/BioGRID) [PMID 28065597]; FLAD1 (BioGRID) [PMID 28675297]; FNTB (BioGRID) [PMID 33961781]; FOS (BioGRID) [PMID 33961781].
DUSP14 interacts with FOXN3 (BioGRID) [PMID 33961781]; FOXP2 (IntAct/BioGRID) [PMID 28514442, 33961781]; FUBP3 (BioGRID) [PMID 28675297]; GATD3 (BioGRID) [PMID 33961781]; GDF5 (IntAct/BioGRID) [PMID 28514442, 33961781]; GEMIN7 (BioGRID) [PMID 33961781]; GOT1 (BioGRID) [PMID 33961781]; GPBP1 (IntAct/BioGRID) [PMID 28514442, 33961781]; GSC (BioGRID) [PMID 33961781]; HEATR1 (IntAct/BioGRID) [PMID 28514442, 33961781]; HEPHL1 (BioGRID) [PMID 33961781]; HEPN1 (BioGRID) [PMID 33961781]; HNRNPA1L2 (BioGRID) [PMID 28675297]; HNRNPA2B1 (BioGRID) [PMID 28675297]; HNRNPA3 (BioGRID) [PMID 28675297]; HNRNPK (BioGRID) [PMID 28675297]; HNRNPL (BioGRID) [PMID 28675297]; HNRNPLL (BioGRID) [PMID 28675297]; HNRNPUL2 (BioGRID) [PMID 28675297]; HSPA8 (BioGRID) [PMID 32687490]; IGF1R (IntAct/BioGRID) [PMID 28065597]; IGF2BP1 (BioGRID) [PMID 28675297]; IGF2BP2 (BioGRID) [PMID 28675297]; IL31RA (IntAct/BioGRID) [PMID 28514442, 33961781]; INSR (IntAct) [PMID 28065597].
DUSP14 interacts with IQUB (BioGRID) [PMID 33961781]; ISCA2 (BioGRID) [PMID 33961781]; ISYNA1 (IntAct/BioGRID) [PMID 21988832]; ITGAD (BioGRID) [PMID 33961781]; KDELR2 (BioGRID) [PMID 33961781]; KHSRP (IntAct/BioGRID) [PMID 28330616, 28675297]; KIF3A (IntAct/BioGRID) [PMID 28514442, 33961781]; LACC1 (IntAct/BioGRID) [PMID 26186194, 28514442, 33961781]; LGI1 (BioGRID) [PMID 33961781]; LMTK2 (IntAct/BioGRID) [PMID 28065597]; LNX1 (BioGRID) [PMID 29121065]; LPCAT4 (IntAct/BioGRID) [PMID 28514442, 33961781]; LRCH1 (BioGRID) [PMID 33961781]; LRPPRC (BioGRID) [PMID 28675297]; LRRC15 (BioGRID) [PMID 33961781]; LYG2 (BioGRID) [PMID 33961781]; MAPK9 (IntAct/BioGRID) [PMID 26186194, 28514442, 33961781]; MAS1 (IntAct/BioGRID) [PMID 28514442, 33961781]; MATR3 (BioGRID) [PMID 28675297]; MCCC1 (BioGRID) [PMID 33961781]; MELTF (BioGRID) [PMID 33961781]; MRPL38 (IntAct/BioGRID) [PMID 28514442, 33961781]; MRPL39 (BioGRID) [PMID 28675297]; MRPS18B (BioGRID) [PMID 28675297]; MRPS18C (BioGRID) [PMID 33961781].
DUSP14 interacts with MRPS22 (BioGRID) [PMID 28675297]; MRPS35 (BioGRID) [PMID 28675297]; MRPS7 (BioGRID) [PMID 28675297]; NHLRC2 (BioGRID) [PMID 31594818]; NOCT (BioGRID) [PMID 33961781]; NPAP1 (BioGRID) [PMID 33961781]; NPSR1 (BioGRID) [PMID 33961781]; NSMAF (IntAct/BioGRID) [PMID 28514442, 33961781]; NUDT5 (IntAct/BioGRID) [PMID 27880917]; NXF1 (BioGRID) [PMID 22658674]; OAZ3 (IntAct/BioGRID) [PMID 28514442, 33961781]; OR51E2 (IntAct/BioGRID) [PMID 26186194, 28514442, 33961781]; ORMDL3 (BioGRID) [PMID 33961781]; OTULIN (IntAct/BioGRID) [PMID 26186194, 28514442, 33961781]; P2RY8 (IntAct/BioGRID) [PMID 26186194, 28514442]; PDS5A (HPRD) [PMID 17112726, 17113138, 17349791]; PDS5B (HPRD) [PMID 17112726, 17113138, 17349791]; PEMT (BioGRID) [PMID 33961781]; PFN2 (BioGRID) [PMID 33961781]; PI4KA (IntAct/BioGRID) [PMID 28514442]; PLCD1 (BioGRID) [PMID 33961781]; PLD5 (BioGRID) [PMID 33961781]; PLOD1 (BioGRID) [PMID 28675297]; PMM1 (IntAct/BioGRID) [PMID 26186194, 28514442, 33961781]; PMPCB (BioGRID) [PMID 28675297].
DUSP14 interacts with PMVK (BioGRID) [PMID 35271311]; PRMT5 (BioGRID) [PMID 29920217]; PTDSS1 (BioGRID) [PMID 33961781]; PTK7 (IntAct/BioGRID) [PMID 28065597]; PYCR1 (IntAct/BioGRID) [PMID 27880917, 28675297]; PYCR2 (IntAct/BioGRID) [PMID 27880917, 28675297]; PYHIN1 (IntAct/BioGRID) [PMID 28514442, 33961781]; QKI (BioGRID) [PMID 28675297]; RAB11B (IntAct/BioGRID) [PMID 26186194, 28514442]; RAB11FIP4 (IntAct/BioGRID) [PMID 28514442, 33961781]; RAB39B (BioGRID) [PMID 33961781]; RAD21 (HPRD) [PMID 17112726, 17113138, 17349791]; RASGRP4 (IntAct/BioGRID) [PMID 28514442, 33961781]; RBMX (BioGRID) [PMID 28675297]; RGR (BioGRID) [PMID 33961781]; RHOBTB2 (IntAct/BioGRID) [PMID 28514442, 33961781]; ROR1 (IntAct/BioGRID) [PMID 28065597]; ROR2 (IntAct/BioGRID) [PMID 28065597]; RYK (BioGRID) [PMID 33961781]; SAMHD1 (BioGRID) [PMID 33961781]; SCG5 (BioGRID) [PMID 33961781]; SETDB2 (IntAct/BioGRID) [PMID 28514442, 33961781]; SGIP1 (BioGRID) [PMID 33961781]; SGO2 (IntAct/BioGRID) [PMID 26186194, 28514442, 33961781]; SLAMF6 (BioGRID) [PMID 33961781].
DUSP14 interacts with SMARCD1 (IntAct/BioGRID) [PMID 26186194, 28514442, 33961781]; SMC1A (HPRD) [PMID 17112726, 17113138, 17349791]; SMC3 (HPRD) [PMID 17112726, 17113138, 17349791]; SOX2 (BioGRID) [PMID 34732716]; SPARCL1 (BioGRID) [PMID 33961781]; SPTLC3 (BioGRID) [PMID 33961781]; SRFBP1 (BioGRID) [PMID 33961781]; SRMS (BioGRID) [PMID 33961781]; SRSF10 (BioGRID) [PMID 33961781]; ST6GALNAC3 (IntAct/BioGRID) [PMID 28514442, 33961781]; STAG1 (HPRD) [PMID 17112726, 17113138, 17349791]; STAG2 (HPRD) [PMID 17112726, 17113138, 17349791]; STX17 (BioGRID) [PMID 33961781]; SYNCRIP (BioGRID) [PMID 28675297]; SYT16 (IntAct/BioGRID) [PMID 28514442, 33961781]; TAB1 (BioGRID) [PMID 29920217]; TAS2R38 (BioGRID) [PMID 33961781]; TFG (IntAct/BioGRID) [PMID 26186194, 28514442, 33961781]; TMEM35B (BioGRID) [PMID 33961781]; TMTC4 (BioGRID) [PMID 33961781]; TNFSF13 (BioGRID) [PMID 33961781]; TNS2 (BioGRID) [PMID 28675297]; TPST2 (BioGRID) [PMID 33961781]; TRAF2 (BioGRID) [PMID 26521044, 29920217]; UBE2D2 (BioGRID) [PMID 33961781].
DUSP14 interacts with UCHL5 (BioGRID) [PMID 21800051]; USP18 (BioGRID) [PMID 33051403]; USP6NL (BioGRID) [PMID 33961781]; VIPR2 (BioGRID) [PMID 33961781]; VSIG8 (BioGRID) [PMID 33961781]; WDR59 (BioGRID) [PMID 33961781]; XRN1 (HPRD) [PMID 15231747]; ZNF326 (BioGRID) [PMID 28675297]; ZNF543 (BioGRID) [PMID 33961781].